# acrofrontofacionasal dysostosis 3

Organism: Rattus norvegicus
Source: Rat Genome Database disease ontology annotations
Evidence codes: ISO sequence orthology

An acrofrontofacionasal dysostosis that is characterized by multiple congenital anomalies and severely impaired psychomotor development and that has material basis in mutation in the NBAS gene on chromosome 2p24.

Genes annotated directly (1):
- Nbas (NBAS subunit of NRZ tethering complex): ISO from ClinVar; ISO from OMIM

Identifier: DOID:0051104
Synonyms: AFFND3
Parent terms: is a acrofrontofacionasal dysostosis
